GO term: regulation of inhibitory synapse assembly
Species: Homo sapiens
Database: Gene Ontology annotations
Description: Any process that modulates the frequency, rate or extent of inhibitory synapse assembly.
Identifier: GO:1905702
Synonyms: regulation of inhibitory synapse formation
Parent terms: is a regulation of synapse assembly
Regulates: regulates inhibitory synapse assembly
Child terms with annotated genes: negative regulation of inhibitory synapse assembly (1); positive regulation of inhibitory synapse assembly (3)
Aspect: biological process
Evidence codes: IEA electronic annotation; ISS sequence or structural similarity

Genes annotated directly (1):
- LHFPL4 (LHFPL tetraspan subfamily member 4): involved in, ISS; IEA

Further genes annotated to more specific terms (4):
- CBLN1 (cerebellin 1 precursor)
- CLSTN3 (calsyntenin 3)
- SEMA4A (semaphorin 4A)
- SEMA4D (semaphorin 4D)
